regulation of CD8-positive, alpha-beta T cell proliferation
Danio rerio, Gene Ontology annotations

Any process that modulates the frequency, rate or extent of CD8-positive, alpha-beta T cell proliferation.

Identifier: GO:2000564
Parent terms: is a regulation of alpha-beta T cell proliferation; is a regulation of CD8-positive, alpha-beta T cell activation
Regulates: regulates CD8-positive, alpha-beta T cell proliferation
Aspect: biological process
Evidence codes: ISS sequence or structural similarity

Genes annotated directly (1):
- sh3rf1 (SH3 domain containing ring finger 1): involved in, ISS
